Relations of Homo sapiens PITX3 in curated interaction databases, through Pathway Commons

PITX3 interacts with CCL11 (IntAct) [PMID 33179750]; DTX2 (BioGRID) [PMID 35198878]; MEN1 (BioGRID) [PMID 35850772]; MTA1 (BioGRID) [PMID 21368136]; NONO (BioGRID) [PMID 19144721]; PARK7 (BioGRID) [PMID 21368136]; SFPQ (BioGRID) [PMID 19144721].